# tooth mineralization

Organism: Rattus norvegicus
Source: Gene Ontology annotations
Aspect: biological process
Evidence codes: IEA electronic annotation; ISO sequence orthology

The process in which calcium salts are deposited into calcareous tooth structures such as dental enamel, dentin and cementum.

Genes annotated directly (6):
- Enpp1 (ectonucleotide pyrophosphatase/phosphodiesterase 1): involved in, ISO
- Tspear (thrombospondin-type laminin G domain and EAR repeats): involved in, IEA; ISO
- Col1a1 (collagen type I alpha 1 chain): involved in, IEA; ISO
- Adgrf4 (adhesion G protein-coupled receptor F4): acts upstream of or within, ISO | involved in, IEA
- Adgrf2 (adhesion G protein-coupled receptor F2): acts upstream of or within, ISO | involved in, IEA
- Amelx (amelogenin, X-linked): involved in, IEA; ISO

Further genes annotated to more specific terms (21):
Rogdi, Fam20c, Sp7, Wls, Nectin1, Ppara, Fam20a, Cnnm4, Klk4, Fgfr1, Ankh, Tbx1, Hacd1, Stim1, Foxo1, Wdr72, Itgb6, Amtn, Cftr, Alpl, Msx2

Identifier: GO:0034505
Synonyms: tooth calcification
Parent terms: is a biomineral tissue development; is a animal gross anatomical part developmental process; part of odontogenesis
Child terms with annotated genes: enamel mineralization (17); cementum mineralization (7)
